# thrombocythemia 3

Organism: Homo sapiens
Source: GenCC gene-disease validity submissions

Genes (1):
- JAK2 (Janus kinase 2): strong (autosomal dominant, Genomics England PanelApp); strong (autosomal dominant, Labcorp Genetics (formerly Invitae)) PMID:20034386 PMID:22397670; moderate (autosomal dominant, PanelApp Australia) PMID:22397670 PMID:35129130

Identifier: MONDO:0013794
